# regulation of multicellular organism growth

Organism: Canis lupus familiaris
Source: Gene Ontology annotations
Aspect: biological process
Evidence codes: IEA electronic annotation

Any process that modulates the frequency, rate or extent of growth of the body of an organism so that it reaches its usual body size.

Genes annotated directly (2):
- FTO (FTO alpha-ketoglutarate dependent dioxygenase): involved in, IEA
- STAT5A (signal transducer and activator of transcription 5A): involved in, IEA

Further genes annotated to more specific terms (8):
- EZR (ezrin)
- GDF15 (growth differentiation factor 15)
- GHR (growth hormone receptor)
- GHRHR (growth hormone releasing hormone receptor)
- PLS1 (plastin 1)
- SH3PXD2B (SH3 and PX domains 2B)
- SMO (smoothened, frizzled class receptor)
- VIL1 (villin 1)

Identifier: GO:0040014
Synonyms: regulation of body growth; regulation of body size
Parent terms: is a regulation of developmental growth; is a regulation of multicellular organismal process
Regulates: regulates multicellular organism growth
Child terms with annotated genes: negative regulation of multicellular organism growth (1); positive regulation of multicellular organism growth (7)
